Organism: Homo sapiens
Source: miEAA, GO Annotations indirect mature

microRNAs (35):
- hsa-miR-10b-5p
- hsa-miR-124-3p
- hsa-miR-133a-3p
- hsa-miR-133b
- hsa-miR-150-5p
- hsa-miR-196b-3p
- hsa-miR-19a-5p
- hsa-miR-19b-1-5p
- hsa-miR-19b-2-5p
- hsa-miR-2052
- hsa-miR-20a-3p
- hsa-miR-26b-5p
- hsa-miR-3154
- hsa-miR-335-5p
- hsa-miR-369-5p
- hsa-miR-4659a-5p
- hsa-miR-4659b-5p
- hsa-miR-4747-5p
- hsa-miR-4776-3p
- hsa-miR-4777-3p
- hsa-miR-513a-3p
- hsa-miR-5196-5p
- hsa-miR-5590-5p
- hsa-miR-5701
- hsa-miR-6079
- hsa-miR-638
- hsa-miR-654-3p
- hsa-miR-671-5p
- hsa-miR-6728-3p
- hsa-miR-6819-3p
- hsa-miR-6828-5p
- hsa-miR-6877-3p
- hsa-miR-7515
- hsa-miR-92a-3p
- hsa-miR-9500

microRNA set: common myeloid progenitor cell proliferation (GO:0035726)
